IL31 (Homo sapiens): relations recorded in curated interaction databases

IL31 interacts with ALG11 (BioGRID) [PMID 33961781]; ATOH1 (IntAct) [PMID 33179750]; COL14A1 (BioGRID) [PMID 33961781]; DNAJC1 (BioGRID) [PMID 33961781]; EBF1 (IntAct) [PMID 33179750]; EBF3 (IntAct) [PMID 33179750]; EDEM2 (BioGRID) [PMID 33961781]; ESRRA (IntAct) [PMID 33179750]; ESRRB (IntAct) [PMID 33179750]; ESRRG (IntAct) [PMID 33179750]; FSTL1 (BioGRID) [PMID 33961781]; GLIS2 (IntAct) [PMID 33179750]; GOLM1 (BioGRID) [PMID 33961781]; HNF4A (IntAct) [PMID 33179750]; KIAA0319L (BioGRID) [PMID 33961781]; KLF12 (IntAct) [PMID 33179750]; KLF17 (IntAct) [PMID 33179750]; KLF2 (IntAct) [PMID 33179750]; KLF3 (IntAct) [PMID 33179750]; KLF4 (IntAct) [PMID 33179750]; MAN1A1 (BioGRID) [PMID 33961781]; MAZ (IntAct) [PMID 33179750]; METAP2 (BioGRID) [PMID 33961781]; MSC (IntAct) [PMID 33179750]; MYF6 (IntAct) [PMID 33179750].
IL31 interacts with NFIA (IntAct) [PMID 33179750]; NIPBL (BioGRID) [PMID 33961781]; NR1D2 (IntAct) [PMID 33179750]; NR1H4 (IntAct) [PMID 33179750]; NR1I2 (IntAct) [PMID 33179750]; NR2C2 (IntAct) [PMID 33179750]; NR2F2 (IntAct) [PMID 33179750]; NR2F6 (IntAct) [PMID 33179750]; NR5A2 (IntAct) [PMID 33179750]; NTAQ1 (IntAct/BioGRID) [PMID 32296183]; PLAG1 (IntAct) [PMID 33179750]; PLAGL1 (IntAct) [PMID 33179750]; PLAGL2 (IntAct) [PMID 33179750]; PTPRS (BioGRID) [PMID 33961781]; RARA (IntAct) [PMID 33179750]; RARB (IntAct) [PMID 33179750]; RARG (IntAct) [PMID 33179750]; RFX2 (IntAct) [PMID 33179750]; RIGI (BioGRID) [PMID 32513696]; ROBO1 (BioGRID) [PMID 33961781]; RXRA (IntAct) [PMID 33179750]; RXRG (IntAct) [PMID 33179750]; S100P (BioGRID) [PMID 36233301]; SATB2 (IntAct) [PMID 33179750]; SMAD4 (IntAct) [PMID 33179750].
IL31 interacts with SP4 (IntAct) [PMID 33179750]; TCF12 (IntAct) [PMID 33179750]; TCF3 (IntAct) [PMID 33179750]; TCF4 (IntAct) [PMID 33179750]; TFDP2 (IntAct) [PMID 33179750]; THRA (IntAct) [PMID 33179750]; THRB (IntAct) [PMID 33179750]; WT1 (IntAct) [PMID 33179750]; XPNPEP3 (BioGRID) [PMID 33961781]; ZBTB10 (IntAct) [PMID 33179750]; ZBTB7B (IntAct) [PMID 33179750]; ZDHHC7 (IntAct) [PMID 33179750]; ZFY (IntAct) [PMID 33179750]; ZIC1 (IntAct) [PMID 33179750]; ZIC3 (IntAct) [PMID 33179750]; ZNF281 (IntAct) [PMID 33179750]; ZNF524 (IntAct) [PMID 33179750]; ZNF599 (IntAct) [PMID 33179750]; ZNF711 (IntAct) [PMID 33179750].